protein-containing complex localization to centriolar satellite
Mus musculus, Gene Ontology annotations

A protein-containing complex localization by which the complex is transported to, or maintained in, the centriolar satellite.

Identifier: GO:0140706
Parent terms: is a protein-containing complex localization
Aspect: biological process
Evidence codes: IEA electronic annotation; ISO sequence orthology; ISS sequence or structural similarity

Genes annotated directly (2):
- Pcm1 (pericentriolar material 1): involved in, IEA; ISO
- Dzip1 (DAZ interacting protein 1): involved in, ISS; IEA; ISO
